CNTFR (Homo sapiens): relations recorded in MSigDB transcription factor motif sets

CNTFR has its expression controlled by DDIT3; ESRRA; HNF4A; HSF1; IRF1; IRF8; LEF1; MAZ; MTF1; NR2F2; PAX4; PAX6; PITX2; PPARG; RORA; SMAD3; SP1; SP3; SPZ1; ZIC3.